Relations of Homo sapiens FYB2 in curated interaction databases, through Pathway Commons

FYB2 interacts with DNAJC13 (IntAct/BioGRID) [PMID 27173435]; EDRF1 (IntAct/BioGRID) [PMID 27173435]; FDFT1 (IntAct) [PMID 17353931]; IRF2BP1 (IntAct/BioGRID) [PMID 27173435]; MLF1 (IntAct/BioGRID) [PMID 27173435]; MRPS9 (IntAct/BioGRID) [PMID 30021884]; NMT1 (IntAct/BioGRID) [PMID 27173435]; SKAP2 (BioGRID) [PMID 33961781]; TBCE (IntAct/BioGRID) [PMID 27173435].